Organism: Caenorhabditis elegans
Source: Gene Ontology annotations
Aspect: molecular function
Evidence codes: IBA biological aspect of ancestor; IEA electronic annotation; ISS sequence or structural similarity

Genes annotated directly (3):
- asp-4 (Aspartic protease 4): enables, IEA; IBA; ISS PMID:12410314
- mfb-1 (F-box domain-containing protein): enables, IEA
- K02F6.1 (CCHC-type domain-containing protein): enables, IEA

Genes annotated directly: enables, IEA; IBA (18):
- asp-1 (Aspartic protease 1)
- asp-12 (Peptidase A1 domain-containing protein)
- asp-13 (Peptidase A1 domain-containing protein)
- asp-14 (Peptidase A1 domain-containing protein)
- asp-15 (Peptidase A1 domain-containing protein)
- asp-16 (Peptidase A1 domain-containing protein)
- asp-17 (Aspartic protease 17)
- asp-18 (Peptidase A1 domain-containing protein)
- asp-19 (Peptidase A1 domain-containing protein)
- asp-2 (Peptidase A1 domain-containing protein)
- asp-3 (Aspartic protease 3)
- asp-5 (Peptidase A1 domain-containing protein)
- asp-6 (Aspartic protease 6)
- asp-7 (Peptidase A1 domain-containing protein)
- asp-8 (Peptidase A1 domain-containing protein)
- asp-9 (Peptidase A1 domain-containing protein)
- ddi-1 (Protein DDI1 homolog 1)
- hrg-7 (Aspartic protease 10)

Further genes annotated to more specific terms (6):
hop-1 imp-1 imp-2 imp-3 sel-12 spe-4

GO term: aspartic-type endopeptidase activity
Catalysis of the hydrolysis of internal, alpha-peptide bonds in a polypeptide chain by a mechanism in which a water molecule bound by the side chains of aspartic residues at the active center acts as a nucleophile.
Identifier: GO:0004190
Synonyms: aspartic endopeptidase activity
Parent terms: is a endopeptidase activity; is a aspartic-type peptidase activity
Child terms with annotated genes: aspartic endopeptidase activity, intramembrane cleaving (6)
